Relations of Homo sapiens CXCL2 in MSigDB transcription factor motif sets, through Pathway Commons

CXCL2 has its expression controlled by FOXJ1; FOXJ2; FOXL1; POU3F2; RELA.